Set: Human rhinovirus A66 2A
Species: Homo sapiens
Database: Enrichr library Virus-Host PPI P-HIPSTer 2020
Set type: human proteins that interact, or are predicted to interact, with a virus or viral protein
Resource: http://phipster.org/

Genes (13):
- ARHGEF4 (Rho guanine nucleotide exchange factor 4)
- BRCA1 (BRCA1 DNA repair associated)
- GRB2 (growth factor receptor bound protein 2)
- SFN (stratifin)
- SRC (SRC proto-oncogene, non-receptor tyrosine kinase)
- STAT1 (signal transducer and activator of transcription 1)
- STAT3 (signal transducer and activator of transcription 3)
- YWHAB (tyrosine 3-monooxygenase/tryptophan 5-monooxygenase activation protein beta)
- YWHAE (tyrosine 3-monooxygenase/tryptophan 5-monooxygenase activation protein epsilon)
- YWHAG (tyrosine 3-monooxygenase/tryptophan 5-monooxygenase activation protein gamma)
- YWHAH (tyrosine 3-monooxygenase/tryptophan 5-monooxygenase activation protein eta)
- YWHAQ (tyrosine 3-monooxygenase/tryptophan 5-monooxygenase activation protein theta)
- YWHAZ (tyrosine 3-monooxygenase/tryptophan 5-monooxygenase activation protein zeta)
